epidermal cell fate specification
Homo sapiens, Gene Ontology annotations

The process in which a cell becomes capable of differentiating autonomously into an epidermal cell in an environment that is neutral with respect to the developmental pathway; upon specification, the cell fate can be reversed.

Identifier: GO:0009957
Parent terms: is a cell fate specification; part of epidermal cell differentiation
Aspect: biological process
Evidence codes: ISS sequence or structural similarity

Genes annotated directly (1):
- FOXI3 (forkhead box I3): involved in, ISS
